Gene set: acetylhydrolase
Species: Homo sapiens
Database: Harmonizome dataset GeneRIF Biological Term Annotations
Set type: biological term
Association: gene-biological term associations from literature-supported statements describing functions of genes
Measurement: association by literature curation

Genes (8):
- BCHE (butyrylcholinesterase)
- CSF1 (colony stimulating factor 1)
- CSF2 (colony stimulating factor 2)
- CSF3 (colony stimulating factor 3)
- PAFAH1B2 (platelet activating factor acetylhydrolase 1b catalytic subunit 2)
- PAFAH1B3 (platelet activating factor acetylhydrolase 1b catalytic subunit 3)
- PAFAH2 (platelet activating factor acetylhydrolase 2)
- PLA2G7 (phospholipase A2 group VII)
